# ligase activity, forming carbon-nitrogen bonds

Organism: Arabidopsis thaliana
Source: Gene Ontology annotations
Aspect: molecular function
Evidence codes: IEA electronic annotation

Catalysis of the joining of two molecules, or two groups within a single molecule, via a carbon-nitrogen bond, with the concomitant hydrolysis of the diphosphate bond in ATP or a similar triphosphate.

Genes annotated directly (1):
- RSY3 (Adenine nucleotide alpha hydrolases-like superfamily protein): enables, IEA

Further genes annotated to more specific terms (71):
5-FCL, ACC1, ACC2, ADSS, ASN1, ASN2, ASN3, AT1G23160, AT1G30820, AT1G48660, AT1G48670, AT1G55090, AT1G63660, AT1G70570, AT2G12200, AT2G12280, AT2G34890, AT3G04480, AT3G08840, AT3G25660, AT4G02120, AT4G20320, AT4G24830, AT5G02080, AT5G07360,
AT5G13350, AT5G13360, AT5G13370, AT5G13380, AT5G51470, BIO1, BRU6, CAC2, CARA, CARB, COAB, DFB, DFC, DFD, DFL1, DFL2, emb2742, GATB, GH3.1, GH3.17, GH3.3, GH3.4, GH3.9, GLA1, GLN1.3,
GLN1;4, GLN1;5, GS2, GSH1, GSH2, GSR 1, GSR2, HCS1, JAR1, MURE, NAPRT1, NAPRT2, PANC, PBS3, PUR2, PUR4, PUR5, PUR7, PYRB, THFS, WES1

Identifier: GO:0016879
Parent terms: is a ligase activity
Child terms with annotated genes: CTP synthase activity (5); GMP synthase activity (2); adenylosuccinate synthase activity (1); argininosuccinate synthase activity (1); biotin carboxylase activity (3); biotin--[biotin carboxyl-carrier protein] ligase activity (1); carbamoyl-phosphate synthase (ammonia) activity (1); formate-tetrahydrofolate ligase activity (3); nicotinate phosphoribosyltransferase activity (2); phosphoribosylamine-glycine ligase activity (2); acid-ammonia (or amide) ligase activity (7); acid-amino acid ligase activity (31); cyclo-ligase activity (3); carbon-nitrogen ligase activity, with glutamine as amido-N-donor (13); tRNA(Ile)-lysidine synthase activity (1)
